# TG(22:2(13Z,16Z)/18:3(9Z,12Z,15Z)/22:6(4Z,7Z,10Z,13Z,16Z,19Z))

Organism: Homo sapiens
Source: Harmonizome dataset HMDB Metabolites of Enzymes
Set type: metabolite
Association: protein-metabolite associations by manual literature curation
Measurement: association by literature curation

Genes (34):
- APOA1 (apolipoprotein A1)
- APOA4 (apolipoprotein A4)
- APOA5 (apolipoprotein A5)
- APOB (apolipoprotein B)
- APOC3 (apolipoprotein C3)
- APOE (apolipoprotein E)
- CD36 (CD36 molecule (CD36 blood group))
- CEL (carboxyl ester lipase)
- CES1 (carboxylesterase 1)
- CETP (cholesteryl ester transfer protein)
- CPT1A (carnitine palmitoyltransferase 1A)
- CPT1B (carnitine palmitoyltransferase 1B)
- CPT2 (carnitine palmitoyltransferase 2)
- DGAT1 (diacylglycerol O-acyltransferase 1)
- DGAT2 (diacylglycerol O-acyltransferase 2)
- LIPA (lipase A, lysosomal acid type)
- LIPC (lipase C, hepatic type)
- LIPE (lipase E, hormone sensitive type)
- LIPF (lipase F, gastric type)
- LIPG (lipase G, endothelial type)
- LPL (lipoprotein lipase)
- MGLL (monoglyceride lipase)
- MOGAT1 (monoacylglycerol O-acyltransferase 1)
- MOGAT2 (monoacylglycerol O-acyltransferase 2)
- MOGAT3 (monoacylglycerol O-acyltransferase 3)
- MTTP (microsomal triglyceride transfer protein)
- P4HB (prolyl 4-hydroxylase subunit beta)
- PLB1 (phospholipase B1)
- PNLIP (pancreatic lipase)
- PNLIPRP1 (pancreatic lipase related protein 1)
- PNLIPRP2 (pancreatic lipase related protein 2 (gene/pseudogene))
- PNPLA3 (patatin like domain 3, 1-acylglycerol-3-phosphate O-acyltransferase)
- PNPLA4 (patatin like domain 4, phospholipase and triacylglycerol lipase)
- SLC27A1 (solute carrier family 27 member 1)

Link: http://www.hmdb.ca/metabolites/HMDB54579
